# cleavage in ITS2 between 5.8S rRNA and LSU-rRNA of tricistronic rRNA transcript (SSU-rRNA, 5.8S rRNA, LSU-rRNA)

Organism: Drosophila melanogaster
Source: Gene Ontology annotations
Aspect: biological process
Evidence codes: IBA biological aspect of ancestor

Endonucleolytic cleavage within ITS2 between the 5.8S rRNA and the LSU-rRNA of an rRNA molecule originally produced as a tricistronic rRNA transcript that contained the Small SubUnit (SSU) rRNA, the 5.8S rRNA, and the Large SubUnit (LSU) rRNA, in that order, from 5' to 3' along the primary transcript.

Genes annotated directly (3):
- RpL37-1 (Ribosomal protein L37-1): involved in, IBA
- RpL37-2 (Ribosomal protein L37-2): involved in, IBA
- CG8414 (uncharacterized protein): involved in, IBA

Identifier: GO:0000448
Synonyms: cleavage in ITS2 of tricistronic rRNA transcript to separate 5.8S and LSU rRNAs (SSU-rRNA, 5.8S rRNA, LSU-rRNA)
Parent terms: is a endonucleolytic cleavage of tricistronic rRNA transcript (SSU-rRNA, 5.8S rRNA, LSU-rRNA); part of maturation of LSU-rRNA from tricistronic rRNA transcript (SSU-rRNA, 5.8S rRNA, LSU-rRNA); part of maturation of 5.8S rRNA from tricistronic rRNA transcript (SSU-rRNA, 5.8S rRNA, LSU-rRNA)
